# H3K4me2_IMR90 (part 2 of 2)

Organism: Homo sapiens
Source: Harmonizome dataset Roadmap Epigenomics Histone Modification Site Profiles
Set type: histone modification site profile
Association: gene-histone modification site profile associations by modification of histone near gene in cell or tissue
Measurement: histone DNA-binding by ChIP-seq

Genes, continued:
MIR611 MIR636 MIR638 MIR641 MIR648 MIR718 MIR9-2 MIR92B MIS18A MISO1 MITD1 MIXL1 MKKS MKS1 MLC1 MLF1 MLKL MLLT11 MLNR MLXIPL MMAA MMAB MMD2 MMP10 MMP23B
MMP24 MMP27 MMP28 MMP3 MMP7 MMUT MNS1 MOAP1 MOB3A MOCS2 MOGAT1 MON1B MORN2 MOV10 MPC1 MPC2 MPHOSPH10 MPI MPLKIP MPND MPP2 MPP3 MPP4 MPPE1 MPV17L
MPV17L2 MPZL2 MPZL3 MRE11 MRNIP MROH8 MRPL1 MRPL15 MRPL18 MRPL19 MRPL2 MRPL20 MRPL21 MRPL30 MRPL32 MRPL37 MRPL38 MRPL4 MRPL46 MRPL55 MRPL57 MRPL58 MRPL9 MRPS11 MRPS12
MRPS14 MRPS15 MRPS16 MRPS17 MRPS18A MRPS18C MRPS2 MRPS21 MRPS23 MRPS28 MRPS9 MRTFB MRTO4 MSH2 MSI1 MSL3B MSRA MSTO1 MSTO2P MSX2P1 MT1A MT1F MT1G MT1JP MT1M
MT3 MTA3 MTARC2 MTCL2 MTERF1 MTERF4 MTF1 MTFR2 MTG2 MTHFS MTIF2 MTMR12 MTMR7 MTMR9 MTMR9LP MTNR1A MTRES1 MTRF1 MTRFR MTRR MTUS1 MTX1 MTX2 MTX3 MUSTN1
MUTYH MVB12A MVB12B MVD MVK MX1 MX2 MXRA8 MYCBP MYCBP2 MYCBPAP MYD88 MYH11 MYH7B MYL6B MYLK3 MYO1D MYO3B MYO5A MYO9A MYOM2 MYOM3 MYZAP MZT1 MZT2A
N4BP2 N4BP2L1 NAA38 NAA40 NAA60 NAA80 NAALAD2 NAALADL2 NAB1 NACAD NAGPA NALCN NALF1 NANP NAP1L3 NAPRT NAT10 NAT16 NAT9 NAXE NBEAL2 NBPF1 NBR2 NCAM2 NCAPD2
NCAPG NCAPG2 NCAPH2 NCBP3 NCDN NCK1 NCLN NCOA2 NCOA7 NCOR1 NDE1 NDUFA10 NDUFA11 NDUFA12 NDUFA13 NDUFA2 NDUFA5 NDUFA9 NDUFAF1 NDUFAF2 NDUFAF3 NDUFAF4 NDUFAF6 NDUFAF7 NDUFAF8
NDUFB1 NDUFB11 NDUFB5 NDUFB9 NDUFS1 NDUFS7 NDUFS8 NDUFV1 NDUFV3 NECAB1 NECAB2 NECAB3 NECAP1 NECTIN1 NEDD4 NEFL NEGR1 NEIL3 NEK10 NEK11 NEK4 NEK5 NELFB NEMP1 NEMP2
NENF NEU1 NEU3 NEURL1B NEURL2 NEURL3 NEURL4 NEUROD1 NEXMIF NEXN NFASC NFATC2 NFATC3 NFATC4 NFE2 NFKBIB NFKBIZ NFRKB NGDN NGLY1 NHLRC1 NHP2 NHSL2 NIBAN2 NICN1
NICOL1 NIF3L1 NIM1K NINL NIP7 NIPAL1 NIPAL4 NIPSNAP3B NKAIN3 NKAIN4 NKAPD1 NKD1 NKRF NKX1-2 NKX2-1 NKX2-3 NKX2-6 NKX3-1 NLN NLRP1 NLRP3 NMBR NME5 NME6 NME7
NMNAT1 NMNAT3 NMRAL2P NMUR1 NNT NOC2L NOC4L NOL10 NOL11 NOL3 NOL4 NOL4L NOL7 NOL8 NOP14 NOP16 NOP2 NOP9 NOPCHAP1 NOS1AP NOTCH1 NOVA1 NOVA2 NOX5 NOXA1
NPAS1 NPAS3 NPAT NPC2 NPFFR1 NPFFR2 NPHP1 NPHP4 NPL NPM2 NPM3 NPNT NPPC NPRL3 NPTX1 NPTXR NPY2R NQO1 NQO2 NR1D1 NR1H3 NR1H4 NR2C2AP NR2F6 NR3C1
NR4A2 NR4A3 NRBP2 NREP NRF1 NRG1 NRG4 NRGN NRIP2 NRK NRP1 NRROS NRSN2 NRXN1 NRXN2 NSD3 NSDHL NSL1 NSMCE1 NSMCE2 NSUN5 NSUN5P1 NSUN5P2 NT5C1A NT5C3B
NT5DC2 NTF3 NTHL1 NTN1 NTRK3 NTSR2 NUB1 NUBP1 NUBP2 NUBPL NUCB2 NUDCD1 NUDCD2 NUDT1 NUDT14 NUDT15 NUDT16 NUDT16L1 NUDT16L2P NUDT17 NUDT18 NUDT2 NUDT21 NUDT22 NUDT5
NUDT6 NUDT7 NUDT8 NUF2 NUFIP1 NUGGC NUP107 NUP133 NUP160 NUP188 NUP210L NUP214 NUP62CL NUP85 NUP93 NUSAP1 NXPH2 NXPH4 NXT1 NYAP1 OAF OAS1 OAS2 OAS3 OASL
OAZ3 OBI1 OCRL ODAD4 ODAPH ODC1 OFD1 OGDH OGDHL OGFOD1 OGFOD3 OLA1 OLFML2B OLFML3 OLMALINC ONECUT2 OPA3 OPLAH OR2F2 OR51T1 ORAI2 ORC1 ORC4 ORC6 ORMDL1
OS9 OSBP2 OSBPL6 OSBPL7 OSCP1 OSGEP OSGEPL1 OSR1 OSR2 OSTM1 OTOP1 OTUB2 OTULINL OTX1 OVOL2 OXCT1 OXGR1 OXLD1 P2RX6 P2RY1 P2RY2 P2RY6 P4HB PAAF1 PABPC1L
PABPC3 PABPC4L PACRGL PACS2 PAF1 PAFAH1B3 PAFAH2 PAIP2B PAK1 PAK1IP1 PAK5 PAK6-AS1 PALB2 PALM PALM2AKAP2 PALS2 PAM16 PAN2 PANX2 PAOX PAPSS2 PAQR4 PAQR9 PARD3 PARD6B
PARG PARK7 PARP14 PARP15 PARP2 PARP3 PARP9 PARS2 PASK PATJ PATL1 PAX9 PAXIP1 PAXX PBLD PBRM1 PBX4 PBXIP1 PCBD1 PCBD2 PCBP1 PCBP1-AS1 PCCA PCDH19 PCDH9
PCDHA3 PCDHAC1 PCDHB1 PCDHB14 PCDHB15 PCDHB18P PCDHB2 PCDHB6 PCDHB7 PCDHGA11 PCDHGA5 PCDHGA6 PCDHGB3 PCED1A PCGF6 PCLO PCMTD2 PCNT PCNX2 PCOLCE2 PCOTH PCP4L1 PCSK1 PCSK1N PCSK4
PCYOX1L PDAP1 PDCD2 PDCD2L PDCD5 PDCL3 PDE10A PDE1A PDE1B PDE1C PDE4B PDE6D PDE7A PDE8B PDE9A PDGFC PDHA1 PDHB PDK3 PDK4 PDLIM2 PDLIM3 PDP1 PDSS1 PDSS2
PDXDC2P-NPIPB14P PDZD9 PDZK1 PEAK1 PEAK3 PEF1 PEG10 PEMT PEPD PET100 PEX11A PEX11G PEX13 PEX19 PEX26 PEX5L PF4 PF4V1 PFKFB3 PFKL PFKM PGAM5 PGAP1 PGAP3 PGBD1
PGBD2 PGBD4 PGCKA1 PGGHG PGM2 PGM2L1 PGM5 PGPEP1 PGS1 PHB1 PHC1 PHF13 PHF24 PHF5A PHF7 PHKA1 PHKA2 PHKG1 PHLDA2 PHOSPHO1 PHOSPHO2 PHOSPHO2-KLHL23 PHOX2A PHPT1 PHTF2
PHYHIP PHYHIPL PI4KA PIAS3 PIBF1 PIEZO2 PIGA PIGB PIGF PIGG PIGH PIGK PIGM PIGN PIGP PIGQ PIGX PIGZ PIH1D2 PIK3AP1 PIK3CG PIK3R2 PIKFYVE PILRB PIM2
PIMREG PIN4 PINX1 PIP5K1B PIP5KL1 PITHD1 PKD2L2 PKHD1L1 PKN3 PKP1 PKP2 PLA2G4C PLA2R1 PLAAT1 PLAAT4 PLAGL1 PLBD1 PLCB1 PLCD4 PLCE1 PLCG2 PLCL1 PLCL2 PLCXD1 PLCXD3
PLD3 PLD5 PLD6 PLEK2 PLEKHA7 PLEKHB1 PLEKHD1 PLEKHG3 PLEKHG5 PLEKHH1 PLEKHM1P1 PLIN5 PLOD2 PLOD3 PLPBP PLPP2 PLPPR1 PLPPR3 PLPPR5 PLS1 PLSCR4 PLXDC2 PLXNA2 PLXNA4 PM20D1
PMPCA PMS1 PMS2P1 PMS2P4 PMS2P5 PMVK PNISR PNKP PNMA2 PNMA8B PNMT PNO1 PNPLA3 PNPT1 POC1A PODN PODXL PODXL2 POLA1 POLA2 POLD2 POLD3 POLDIP2 POLE3 POLE4
POLI POLK POLL POLQ POLR1A POLR1C POLR1D POLR1H POLR2B POLR2F POLR2I POLR2J3 POLR2J4 POLR2L POLR3C POLR3D POLR3E POLR3F POLR3G POLRMT POM121L2 POMC POMGNT2 POMK POMT1
POMT2 POMZP3 PON2 POP1 POP4 POP7 POPDC3 PORCN POU2AF3 POU2F1 POU3F1 POU4F2 POU6F1 PP12613 PPARGC1A PPCDC PPCS PPDPF PPFIA2 PPFIA3 PPFIBP2 PPHLN1 PPIC PPID PPIE
PPIH PPIL3 PPIL6 PPM1H PPM1J PPM1L PPP1R13B PPP1R14B PPP1R14C PPP1R1B PPP1R2 PPP1R21 PPP1R26 PPP1R36 PPP1R3F PPP1R42 PPP1R7 PPP2R2C PPP2R3B PPP2R5C PPP3CA PPP3CA-DT PPP4R1 PPP4R1L PPP4R3B
PPP5C PPP6R2 PPT1 PPWD1 PQBP1 PRCP PRDM10 PRDM10-DT PRDM12 PRDM16 PRDX2 PRDX4 PRDX6 PRECSIT PRELID2 PRELP PREX2 PRKAA2 PRKAB1 PRKACA PRKACB PRKAG1 PRKAR1B PRKCB PRKCD
PRKCE PRKCH PRKCQ PRKCSH PRKDC PRKN PRKRIP1 PRMT5 PRMT7 PRNP PRO0611 PROCR PRODH PROK2 PRORSD1P PROX1 PRPF3 PRPF31 PRPF38A PRPF4 PRPF40A PRPSAP2 PRR11 PRR12 PRR14
PRR29 PRR5 PRR7 PRRG1 PRRG4 PRRT3 PRRT4 PRSS35 PRTG PRUNE2 PRXL2A PRXL2C PSD2 PSENEN PSMA3-AS1 PSMA4 PSMA7 PSMB1 PSMC3 PSMC3IP PSMC4 PSMC5 PSMD13 PSMD3 PSMD5
PSME3IP1 PSMG1 PSMG3 PSRC1 PTCD1 PTCD2 PTCD3 PTCH1 PTCH2 PTCHD4 PTDSS1 PTDSS2 PTENP1 PTER PTGDR PTGDS PTGER3 PTGIR PTGIS PTGR2 PTH2R PTMS PTPA PTPDC1 PTPMT1
PTPN18 PTPN22 PTPRD PTPRN2 PTPRO PTPRZ1 PTRH1 PTRH2 PTRHD1 PURG PUS10 PUS3 PWP1 PWP2 PXDNL PXMP4 PXYLP1 PYCR1 PYGO2 QARS QNG1 QPCT QPCTL QRSL1 QSER1
QTGAL QTRT1 R3HDM1 RAB11B RAB11FIP3 RAB11FIP4 RAB20 RAB22A RAB27A RAB27B RAB28 RAB2B RAB30 RAB38 RAB39A RAB39B RAB3C RAB3GAP2 RAB3IL1 RAB3IP RAB40B RAB4B RAB4B-EGLN2 RAB5C RAB6B
RAB6D RAB9B RABEP1 RABEP2 RABEPK RABGAP1L RABGGTA RAC2 RAC3 RAD1 RAD17 RAD18 RAD21L1 RAD51 RAD51AP1 RAD51AP2 RAD51D RAD54L RAD9A RAET1K RAET1L RALBP1 RALGAPA2 RALGPS1 RALY
RALYL RAMAC RAN RANBP1 RANBP10 RANBP3L RANGAP1 RAP1GAP RAP1GDS1 RAPGEF2 RAPGEF4 RAPGEF5 RARB RARG RARRES1 RASA4CP RASD2 RASGEF1B RASGEF1C RASGRF1 RASGRP1 RASL10A RASSF6 RASSF7 RASSF9
RAVER1 RAVER2 RBAK RBAK-RBAKDN RBBP5 RBBP7 RBBP8 RBFA RBFOX2 RBIS RBKS RBM10 RBM11 RBM18 RBM19 RBM20 RBM24 RBM34 RBM41 RBM42 RBM47 RBM7 RBM8A RBMX2 RBP1
RBP4 RBP7 RBPJL RBPMS2 RBSN RCAN1 RCAN3 RCAN3AS RCBTB1 RCL1 RCN1 RCN2 RCOR1 RCOR3 RCSD1 RDH10 RDH13 RDM1 RECQL4 RECQL5 REEP2 REEP4 REEP6 RELA RELCH
RELL1 RELL2 REPS2 RERG RETREG1 RETREG2 RETREG3 RETSAT REV3L REXO4 RFC3 RFC4 RFNG RFT1 RFWD3 RFX1 RFX3 RFX5 RFX6 RFX7 RFXANK RGL2 RGMA RGN RGS17
RGS2 RGS5 RGS7 RGS7BP RGS9BP RHBDL1 RHBG RHCG RHEBL1 RHOBTB1 RHOBTB2 RHOBTB3 RHOT1 RHOV RHPN2 RIBC2 RIC8B RICTOR RIDA RIGI RIIAD1 RILPL1 RIMKLA RIMS1 RIMS3
RIN3 RIPK2 RIPK3 RIPOR3 RIPPLY2 RIPPLY3 RITA1 RMND5A RMND5B RNASEH1 RNASET2 RND1 RND2 RNF103-CHMP3 RNF115 RNF121 RNF126 RNF126P1 RNF139 RNF144A RNF166 RNF167 RNF175 RNF180 RNF20
RNF207 RNF214 RNF217 RNF25 RNF26 RNF31 RNF4 RNF43 RNFT1 RNGTT RNLS RNMT RNPS1 RNU4ATAC RNU6ATAC RO60 ROGDI ROM1 ROPN1L RORB RPA1 RPA2 RPAP1 RPF2 RPIA
RPL23AP53 RPL23AP82 RPL36AL RPL39L RPL4 RPL7A RPL7L1 RPLP0P2 RPP30 RPP40 RPPH1 RPRML RPS13 RPS20 RPS21 RPS23 RPS25 RPS6KA1 RPS6KA2 RPS6KA5 RPS6KA6 RPS6KB1 RPS6KL1 RPUSD1 RPUSD2
RPUSD4 RRAD RRAGB RRAGC RRAGD RRN3 RRN3P2 RRN3P3 RRP15 RRP7BP RRP9 RSAD2 RSBN1L RSPH1 RSPH14 RSPH3 RSPH4A RSPO3 RTF2 RTKN2 RTL10 RTL3 RTL5 RTN1 RTN4IP1
RTN4R RTN4RL1 RTP4 RTRAF RTTN RUBCNL RUMY2 RUNDC1 RUNDC3A RUNDC3B RUNX1 RUNX2 RUSF1 RUVBL1 RWDD4 RXFP3 RXYLT1 RYR2 S1PR5 SAAL1 SACK1B SACK1H SAMD1 SAMD12 SAMD14
SAMD5 SANBR SAP30 SAP30BP SARM1 SARS2 SASS6 SAT1 SATB2 SAXO6 SAYSD1 SBDS SBDSP1 SBK1 SBSPON SCAMP1 SCAMP2 SCAMP5 SCAP SCARNA16 SCG2 SCG3 SCGN SCIN SCLY
SCML2 SCN1B SCN3B SCN4B SCN5A SCNM1 SCNN1G SCO2 SCPEP1 SCRIB SCRN2 SCUBE2 SCYL2 SDF2 SDF2L1 SDF4 SDHAF2 SDHAF4 SDHD SDR42E1 SDSL SEC11C SEC14L4 SEC14L5 SEC16A
SEC24C SEC31B SEC61A2 SEC61B SELENBP1 SELENOF SELENOI SELENOO SELENOT SELL SEMA4B SEMA4F SEMA5B SEMA6C SEMA6D SENP1 SENP2 SENP3 SENP3-EIF4A1 SEPHS1 SEPHS2 SEPSECS SEPTIN10 SEPTIN3 SEPTIN5
SEPTIN7P2 SEPTIN7P9 SEPTIN9 SERGEF SERHL SERHL2 SERINC5 SERP2 SERPINB8 SERTM1 SERTM2 SESN1 SESN3 SETBP1 SETD3 SETD6 SETDB1 SEZ6 SF3A1 SF3B2 SFMBT1 SFR1 SFSWAP SFTA1P SGCE
SGF29 SGO2 SGSH SGSM1 SGTA SGTB SH2B1 SH2D3A SH3BGRL2 SH3GL2 SH3GL3 SH3KBP1 SH3RF2 SH3RF3 SH3TC2 SHANK3 SHARPIN SHC2 SHD SHH SHISA2 SHISA5 SHISA8 SHISAL2A SHISAL2B
SHMT1 SHOC2 SHPRH SHQ1 SHROOM4 SIDT1 SIGMAR1 SIKE1 SIL1 SIMC1 SIPA1 SIRAL1 SIRT2 SIRT3 SIRT5 SIRT6 SIX2 SKA1 SKA2 SKA3 SLC12A8 SLC12A9 SLC13A5 SLC15A3 SLC15A4
SLC16A1 SLC16A10 SLC16A13 SLC16A4 SLC16A6 SLC16A9 SLC17A5 SLC18A2 SLC18B1 SLC19A1 SLC19A2 SLC19A3 SLC1A1 SLC22A15 SLC22A16 SLC22A4 SLC24A3 SLC25A1 SLC25A11 SLC25A12 SLC25A14 SLC25A16 SLC25A19 SLC25A21 SLC25A23
SLC25A27 SLC25A29 SLC25A33 SLC25A39 SLC25A40 SLC25A42 SLC25A44 SLC25A48 SLC25A6 SLC26A11 SLC26A2 SLC26A4 SLC26A5 SLC26A6 SLC27A1 SLC27A2 SLC27A4 SLC27A6 SLC29A1 SLC29A2 SLC29A3 SLC2A13 SLC2A14 SLC2A4 SLC2A6
SLC30A6 SLC30A9 SLC33A2 SLC35A3 SLC35A4 SLC35B1 SLC35B4 SLC35D4 SLC35E4 SLC35F1 SLC35G1 SLC35G2 SLC35H1 SLC36A4 SLC37A2 SLC38A10 SLC38A11 SLC38A12 SLC38A3 SLC38A6 SLC38A9 SLC39A11 SLC39A3 SLC39A6 SLC39A8
SLC41A1 SLC43A2 SLC44A1 SLC44A3 SLC45A2 SLC46A1 SLC46A2 SLC47A1 SLC49A4 SLC4A11 SLC4A1AP SLC4A3 SLC4A8 SLC52A1 SLC52A2 SLC5A6 SLC60A1 SLC66A1 SLC66A1LP SLC66A3 SLC67A2 SLC6A17 SLC6A20 SLC6A7 SLC71A1
SLC75A1 SLC7A3 SLC7A4 SLC7A6OS SLC8A1 SLC8A2 SLC8B1 SLC9A2 SLC9A3-OT1 SLC9A6 SLC9A7P1 SLC9A9 SLC9B1 SLC9C2 SLCO1C1 SLCO3A1 SLCO4A1 SLEAR SLFN11 SLFN12L SLFN13 SLFN5 SLIRP SLIRP-OT1 SLITRK5
SLX1A-SULT1A3 SLX1B-SULT1A4 SLX4 SMAGP SMARCD3 SMARCE1 SMC1A SMC1B SMC5 SMCO4 SMDT1 SMG7 SMG7-AS1 SMIM10L2A SMIM10L2B SMIM11 SMIM15 SMIM19 SMIM20 SMIM26 SMIM43 SMIM5 SMIM7 SMIM8 SMOX
SMPD3 SMPD4 SMPDL3B SMUG1 SMYD3 SMYD4 SMYD5 SNAP23 SNAP29 SNAP47 SNAPC5 SNAR-E SNCB SNHG10 SNHG11 SNHG15 SNHG7 SNORA10 SNORA13 SNORA14B SNORA16A SNORA21 SNORA44 SNORA6 SNORA61
SNORA71D SNORA74B SNORA7B SNORA84 SNORD111B SNORD114-20 SNORD27 SNORD28 SNORD44 SNORD45A SNORD4A SNORD50B SNORD52 SNORD54 SNORD58A SNORD58B SNORD58C SNORD59A SNORD60 SNORD65 SNORD70 SNORD72 SNORD75 SNORD76 SNORD77
SNORD87 SNPH SNRNP200 SNRPA SNRPA1 SNRPD2 SNRPD3 SNRPE SNRPF SNRPN SNTA1 SNTB1 SNTG2 SNX14 SNX15 SNX16 SNX17 SNX31 SNX32 SNX7 SNX8 SOD3 SON SORBS1 SORCS2
SORL1 SOSTDC1 SOWAHA SOWAHB SOWAHC SOWAHD SOX21 SOX8 SP110 SP140L SP2 SP4 SP5 SPA17 SPAG16 SPAG17 SPAG5 SPAG5-AS1 SPAG7 SPAG9 SPARCL1 SPAST SPATA24 SPATA32 SPATA33
SPATC1L SPATS1 SPATS2L SPC25 SPCS1 SPDYA SPECC1 SPEF2 SPESP1 SPG21 SPHK1 SPIN2A SPIN2B SPIN3 SPINK2 SPIRE1 SPIRE2 SPMIP4 SPNS1 SPNS2 SPOCD1 SPOCK3 SPOUT1 SPPL2B SPR
SPRING1 SPRY3 SPRYD3 SPRYD4 SPSB3 SPSB4 SPTB SPTLC3 SPTSSB SRCAP SRCIN1 SRFBP1 SRGAP3 SRI SRM SRP72 SRPRA SRSF11 SRSF12 SS18L1 SSBP1 SSNA1 SSR4 SSTR3 ST20
ST20-MTHFS ST3GAL3 ST6GAL2 ST6GALNAC2 ST6GALNAC3 ST7-AS1 ST7-OT4 ST8SIA1 STAG3L2 STAG3L4 STAM STAR STARD10 STARD13 STARD3 STARD4 STAT5B STAU2 STEAP1 STEAP2 STIM2 STK10 STK26 STK32A STK32B
STK32C STK33 STK36 STK40 STOX1 STPG2 STRA6 STRADA STRADB STRBP STRIP2 STRN STT3A STX11 STX2 STX4 STX5 STX8 STXBP4 STXBP5L STXBP6 STYXL2 SUCLG2 SUFU SUGP2
SUGT1 SULF1 SULF2 SULT1A1 SULT1C4 SUMF1 SUOX SUPT16H SUPT20H SUPT3H SUPT4H1 SUPT6H SUPT7L SUPV3L1 SURF1 SURF2 SUSD3 SUSD4 SUV39H1 SUV39H2 SUZ12P1 SV2C SVOP SWAP70 SWI5
SWSAP1 SYCE2 SYCE3 SYCP2L SYF2 SYMPK SYN1 SYN2 SYNE2 SYP SYPL2 SYT10 SYT11 SYT12 SYT14 SYT15 SYT16 SYT17 SYT2 SYT3 SYT6 SYT9 SYTL1 SYTL3 SYTL4
SYVN1 TAB3 TACC3 TADA2A TADA3 TAF1 TAF13 TAF1A TAF2 TAF3 TAF5 TAF6L TAF9 TAF9B TANGO6 TANK TARS2 TATDN1 TATDN3 TBC1D1 TBC1D14 TBC1D16 TBC1D17 TBC1D22A TBC1D22B
TBC1D25 TBC1D30 TBC1D32 TBC1D7 TBC1D8 TBC1D9 TBCCD1 TBCE TBK1 TBL3 TBX19 TBX20 TBX6 TBXA2R TCAF2 TCF24 TCF25 TCF3 TCF4 TCF7 TCF7L1 TCP1 TCTN1 TDP1 TDP2
TDRKH TEAD2 TEC TECPR1 TECPR2 TEDC2 TEF TEFM TEKT1 TEKT2 TELO2 TENM2 TEP1 TEPSIN TESC TESK1 TESMIN TEX26 TEX30 TEX9 TFAM TFAP2A TFAP2C TFAP2E TFAP4
TFB1M TFEC TFIP11 TFPT TGFA TGIF1 TGIF2-RAB5IF TGM2 THADA THAP1 THAP12 THAP4 THAP5 THAP7 THAP7-AS1 THAP8 THBS3 THBS4 THEM6 THG1L THNSL1 THOC1 THOC3 THOC5 THRB
THSD7A THYN1 TIAM1 TIGD3 TIGD6 TIGD7 TIMELESS TIMM10 TIMM10B TIMM17A TIMM17B TIMM23 TIMM29 TIMM44 TIMM8B TIMM9 TINCR TIPIN TKFC TLCD4-RWDD3 TLE2 TLE6 TLK2 TLR2 TLR3
TLX1NB TM4SF18 TM6SF1 TM6SF2 TM9SF1 TM9SF2 TMC7 TMCC1 TMCC2 TMCC3 TMCO4 TMED1 TMED8 TMEFF2 TMEM101 TMEM106A TMEM106B TMEM106C TMEM108 TMEM117 TMEM120A TMEM121B TMEM126B TMEM127 TMEM128
TMEM129 TMEM130 TMEM132E TMEM138 TMEM140 TMEM143 TMEM147 TMEM14C TMEM150C TMEM151B TMEM154 TMEM160 TMEM161A TMEM161B TMEM17 TMEM171 TMEM176A TMEM177 TMEM179B TMEM192 TMEM196 TMEM200B TMEM204 TMEM208 TMEM214
TMEM216 TMEM217 TMEM219 TMEM220 TMEM229B TMEM232 TMEM234 TMEM25 TMEM250 TMEM255B TMEM258 TMEM260 TMEM266 TMEM267 TMEM272 TMEM37 TMEM38A TMEM38B TMEM39B TMEM41A TMEM42 TMEM43 TMEM50B TMEM52 TMEM59
TMEM59L TMEM60 TMEM61 TMEM63C TMEM67 TMEM68 TMEM74 TMEM79 TMEM80 TMEM86A TMEM87A TMEM97 TMEM9B TMOD2 TMPO TMPPE TMSB15A TMSB15B TMT1A TMT1B TMTC2 TMTC4 TMUB2 TMX2 TMX2-CTNND1
TMX4 TNFAIP1 TNFAIP6 TNFRSF11A TNFRSF14 TNFRSF8 TNFSF10 TNFSF12 TNFSF12-TNFSF13 TNFSF13B TNFSF9 TNK1 TNK2 TNKS2 TNPO3 TNRC6B TOB2P1 TOE1 TOM1L1 TOMM22 TOMM40 TOMM6 TOMM70 TONSL TOP1MT
TOP2B TOPBP1 TOR3A TOR4A TOX TOX4 TP53 TP53I13 TPD52 TPD52L2 TPGS1 TPGS2 TPH2 TPI1P2 TPK1 TPMT TPPP TPPP3 TPR TPRKB TPST2 TPTE2P1 TRABD TRAF3 TRAF3IP2-AS1
TRAIP TRAK2 TRAP1 TRAPPC1 TRAPPC11 TRAPPC12 TRAPPC13 TRAPPC2 TRAPPC2B TRAPPC2L TRAPPC3L TRAPPC4 TRAPPC8 TRIAP1 TRIM14 TRIM17 TRIM2 TRIM21 TRIM23 TRIM25 TRIM34 TRIM36 TRIM37 TRIM46 TRIM61
TRIM71 TRIOBP TRIP13 TRMO TRMT2A TRMT44 TRMT5 TRMT6 TRMT61A TRNAU1AP TROAP TRPC3 TRPC4 TRPC4AP TRPM7 TRPT1 TRUB1 TSACC TSC1 TSC2 TSEN34 TSG101 TSGA10 TSHR TSHZ3
TSLIG1 TSLIG3B TSLIG3C TSLP TSN TSNARE1 TSNAX TSNAX-DISC1 TSPAN11 TSPAN15 TSPAN19 TSPAN33 TSPAN7 TSPYL2 TSPYL3 TSR2 TSR3 TTBK2 TTC13 TTC14 TTC21B TTC22 TTC23L TTC28 TTC29
TTC3 TTC4 TTC9 TTF2 TTI2 TTK TTLL1 TTLL12 TTLL13 TTLL3 TTLL4 TTLL5 TTLL6 TTLL7 TTLL9 TTPA TUBA1B TUBA1C TUBA8 TUBB3 TUBB4B TUBB6 TUBBP5 TUBE1 TUBG1
TUBGCP2 TUBGCP3 TUFM TUG1 TUSC2 TUT4 TVP23C TVP23C-CDRT4 TWNK TXLNB TXLNG TXN2 TXNDC16 TXNL4A TXNL4B TXNRD3 TYK2 TYMSOS TYW5 U2AF1L4 U2SURP UBAC2-AS1 UBAP2 UBE2D4 UBE2F
UBE2F-SCLY UBE2G2 UBE2K UBE2QL1 UBE2W UBE3C UBE4B UBFD1 UBL5 UBL7 UBLCP1 UBR7 UBXN2A UBXN8 UCKL1 UCP1 UCP2 UEVLD UFC1 UFD1 UFL1 UFSP1 UGGT2 ULBP1 ULBP3
ULK3 ULK4 UNC13B UNC50 UNC5A UNC5C UNC80 UPF3A UPF3B UPK3A UQCR10 UQCRC2 UQCRH UQCRQ URB1 URB1-DT URB2 URGCP UROD UROS USE1 USF3 USP2 USP20 USP27X
USP28 USP34 USP40 USP42 USP43 USP46 USP48 USP49 USP5 USP51 USP53 USP6NL USPL1 UTP14A UTP15 UTP18 UTP20 UTP4 UVSSA VAV2 VAV3 VAX1 VAX2 VCF2 VDAC2
VEPH1 VEZT VGLL2 VIPAS39 VIRMA VIT VKORC1L1 VMA21 VMA22 VMP1 VPS13B VPS16 VPS18 VPS26A VPS26B VPS28 VPS33A VPS35 VPS45 VPS4A VPS4B VPS50 VPS53 VPS54 VRK3
VSIG10 VSTM5 VTI1A VTRNA1-1 VTRNA1-3 VTRNA2-1 VWA1 VWA3A VWA3B VWA5B2 VWA8 VWDE WAPL WARS2 WASHC2A WASHC2C WASHC5 WBP11 WBP2 WBP2NL WDFY3 WDR17 WDR3 WDR31 WDR33
WDR35 WDR38 WDR4 WDR45 WDR48 WDR53 WDR54 WDR59 WDR5B WDR6 WDR62 WDR73 WDR74 WDR75 WDR77 WDR86 WDR89 WDR93 WFDC3 WFIKKN2 WHAMMP2 WHAMMP3 WIF1 WIPF3 WNK3
WNT2 WNT3A WNT4 WNT9A WNT9B WRAP73 WSB2 WWC1 WWOX XAB2 XK XKR4 XKR7 XKRX XPNPEP2 XRCC1 XRCC2 XRCC6 XRN2 YAE1 YBX3P1 YDJC YIF1A YIPF1 YIPF2
YIPF3 YIPF4 YIPF6 YJU2 YME1L1 YOD1 YPEL1 YPEL2 YWHAH-AS1 ZBBX ZBED3 ZBED5 ZBED6 ZBED8L ZBTB1 ZBTB2 ZBTB20 ZBTB21 ZBTB26 ZBTB4 ZBTB42 ZBTB45 ZBTB47 ZBTB48 ZBTB49
ZBTB6 ZBTB7B ZBTB8B ZC3H15 ZC3H6 ZC3H8 ZC3HC1 ZC4H2 ZCCHC10 ZCCHC17 ZCCHC4 ZCCHC9 ZCRB1 ZDHHC1 ZDHHC12 ZDHHC13 ZDHHC14 ZDHHC15 ZDHHC21 ZDHHC23 ZDHHC3 ZDHHC4 ZDHHC6 ZFAND2A ZFAND4
ZFP1 ZFP14 ZFP2 ZFP28 ZFP3 ZFP30 ZFP37 ZFP41 ZFP62 ZFP69 ZFP69B ZFP90 ZFPL1 ZFX ZFYVE1 ZFYVE21 ZFYVE28 ZFYVE9 ZHX2 ZIC2 ZIC3 ZIK1 ZKSCAN2 ZMAT1 ZMAT4
ZMPSTE24 ZMYND12 ZMYND19 ZNF10 ZNF106 ZNF112 ZNF114 ZNF132 ZNF133 ZNF134 ZNF135 ZNF138 ZNF14 ZNF140 ZNF141 ZNF142 ZNF143 ZNF155 ZNF165 ZNF169 ZNF17 ZNF174 ZNF177 ZNF18 ZNF180
ZNF181 ZNF189 ZNF197 ZNF20 ZNF202 ZNF204P ZNF211 ZNF214 ZNF221 ZNF222 ZNF223 ZNF225 ZNF226 ZNF230 ZNF232 ZNF233 ZNF234 ZNF239 ZNF24 ZNF25 ZNF250 ZNF252P ZNF252P-AS1 ZNF257 ZNF26
ZNF260 ZNF263 ZNF266 ZNF271P ZNF273 ZNF274 ZNF283 ZNF284 ZNF285 ZNF286A ZNF286B ZNF292 ZNF296 ZNF30 ZNF300 ZNF300P1 ZNF304 ZNF32 ZNF321P ZNF324B ZNF331 ZNF333 ZNF334 ZNF33A ZNF33B
ZNF345 ZNF35 ZNF354C ZNF358 ZNF365 ZNF366 ZNF367 ZNF37A ZNF382 ZNF385B ZNF385D ZNF391 ZNF396 ZNF398 ZNF418 ZNF420 ZNF425 ZNF426 ZNF428 ZNF429 ZNF43 ZNF431 ZNF432 ZNF433 ZNF436-AS1
ZNF438 ZNF440 ZNF442 ZNF443 ZNF45 ZNF454 ZNF461 ZNF462 ZNF467 ZNF470 ZNF471 ZNF473 ZNF473CR ZNF474 ZNF48 ZNF486 ZNF487 ZNF488 ZNF491 ZNF492 ZNF493 ZNF497 ZNF500 ZNF501 ZNF502
ZNF503-AS1 ZNF506 ZNF510 ZNF513 ZNF514 ZNF517 ZNF519 ZNF524 ZNF525 ZNF527 ZNF528 ZNF529 ZNF530 ZNF540 ZNF544 ZNF546 ZNF547 ZNF551 ZNF554 ZNF555 ZNF557 ZNF559-ZNF177 ZNF560 ZNF561 ZNF565
ZNF566 ZNF568 ZNF571 ZNF572 ZNF573 ZNF576 ZNF577 ZNF578 ZNF579 ZNF582 ZNF584 ZNF585A ZNF594 ZNF599 ZNF600 ZNF605 ZNF613 ZNF614 ZNF615 ZNF619 ZNF620 ZNF623 ZNF630 ZNF639 ZNF641
ZNF653 ZNF658 ZNF660 ZNF671 ZNF672 ZNF677 ZNF680 ZNF684 ZNF691 ZNF695 ZNF70 ZNF700 ZNF701 ZNF706 ZNF717 ZNF721 ZNF724 ZNF726 ZNF747 ZNF75A ZNF75D ZNF76 ZNF763 ZNF764 ZNF765
ZNF77 ZNF774 ZNF778 ZNF780B ZNF781 ZNF782 ZNF783 ZNF784 ZNF785 ZNF786 ZNF788P ZNF789 ZNF79 ZNF790 ZNF791 ZNF793 ZNF799 ZNF8 ZNF800 ZNF808 ZNF81 ZNF814 ZNF815P ZNF816 ZNF816-ZNF321P
ZNF829 ZNF833P ZNF837 ZNF845 ZNF846 ZNF853 ZNF875 ZNF879 ZNF880 ZNF883 ZNF93 ZNG1A ZNG1B ZNG1C ZNG1E ZNHIT1 ZNHIT3 ZP3 ZRANB3 ZRSR2 ZSCAN12P1 ZSCAN16 ZSCAN2 ZSCAN21 ZSCAN22
ZSCAN30 ZSCAN31 ZSCAN32 ZSWIM2 ZSWIM3 ZSWIM5 ZSWIM7 ZWINT ZXDA ZZEF1
